Organism: Homo sapiens
Source: Harmonizome dataset PFOCR Pathway Figure Associations 2024
Set type: pathway
Association: protein-pathway associations extracted from figures in published literature
Measurement: association by literature curation

Genes (8):
- ATF2 (activating transcription factor 2)
- STAT4 (signal transducer and activator of transcription 4)
- ITK (IL2 inducible T cell kinase)
- STAT6 (signal transducer and activator of transcription 6)
- IL4R (interleukin 4 receptor)
- CD4 (CD4 molecule)
- TRAF6 (TNF receptor associated factor 6)
- GATA3 (GATA binding protein 3)

Gene set: PMC1440308__F7
Alternative Th network (Pathway Figure Optical Character Recognition, )
Study: PMC1440308
Link: https://pfocr.wikipathways.org/figures/PMC1440308__F7.html
